Organism: Sus scrofa
Source: Gene Ontology annotations
Aspect: biological process
Evidence codes: IEA electronic annotation

Genes annotated directly (3):
- PITX2 (paired like homeodomain 2): involved in, IEA
- DLL1 (delta like canonical Notch ligand 1): involved in, IEA
- NOTCH1 (notch receptor 1): involved in, IEA

GO term: left/right axis specification
The establishment, maintenance and elaboration of the left/right axis. The left/right axis is defined by a line that runs orthogonal to both the anterior/posterior and dorsal/ventral axes. Each side is defined from the viewpoint of the organism rather of the observer (as per anatomical axes).
Identifier: GO:0070986
Synonyms: left-right axis specification
Parent terms: is a axis specification; part of left/right pattern formation
